Organism: Rattus norvegicus
Source: Rat Genome Database disease ontology annotations
Evidence codes: ISO sequence orthology

Genes annotated directly (1):
- Paics: ISO from OMIM; ISO from ClinVar PMID:25741868

Disease: PHOSPHORIBOSYLAMINOIMIDAZOLE CARBOXYLASE DEFICIENCY
This disease is an autosomal recessive disorder characterized by multiple congenital anomalies and early neonatal death.
Identifier: DOID:9000051
Synonyms: PAICSD
Parent terms: is a autosomal recessive disease; is a Multiple Abnormalities
